Gene set: PMC4154646-pgen.1004566.s014.txt--Up With EZH2i In MMSET-high Cells
Species: Homo sapiens
Database: Enrichr library Rummagene signatures
Study: PMC4154646
Set type: gene sets mined from supplementary tables of open-access papers
Resource: https://rummagene.com/

Labelled up (441):
ACOT12, ADAMTS2, ADAMTS8, ADAMTSL5, ADAP1, ADGRL1, ADORA1, ADSS1, AJUBA, AK4, AK4P3, ALX1, ANXA1, APBA1, APOE, ARHGAP20, ARHGEF10L, ARHGEF17, ARHGEF28, ARL4D, ARL9, ARMH1, ARNT2, ASIC1, ASPNAT,
ATCAY, ATP8B3, AZGP1, BCHE, BCL11B, BCL6, BEND7, BGLAP, BHLHE40, BHLHE41, BLNK, BMP7, CACNA2D2, CADM4, CAMK2N1, CAMKK1, CAP2, CARD9, CASKIN2, CCDC148, CCDC40, CCDC62, CCSER1, CD19, CDH4,
CDHR1, CDRT4, CEACAM1, CEACAM5, CEACAM6, CEACAM7, CENPS, CENPS-CORT, CERS1, CFI, CGB1, CGB2, CGB3, CGB5, CGB7, CGB8, CGREF1, CHGB, CLCF1, CLDN14, CLSTN2, CNR1, COBLL1, COL4A5, COL5A1,
COLGALT2, COPZ2, CORO7, CORT, CPNE7, CPT1C, CRISPLD1, CRYGS, CTLA4, CTSH, CTTNBP2, CXCL16, CYB5R2, CYBRD1, CYP26A1, CYP46A1, CYSRT1, DACH1, DACT3, DAGLA, DBN1, DBNDD2, DENND10, DENND10P1, DIRAS1,
DKK1, DLGAP2, DLX1, DLX4, DMTN, DNAAF11, DNAAF3, DNAI3, DNAJB13, DNER, DNM1, DOC2A, DOCK6, DPEP1, DPP7, DRC5, DRD4, DUOX1, DUSP15, EFR3B, EGR1, ELMOD1, ENPP2, EPHB1, EPYC,
ETNK2, FAM13C, FAM181B, FAM209A, FAM209B, FANCD2OS, FBLL1, FBXO2, FCGRT, FCRL6, FGF20, FHL3, FLVCR2, FNDC1, FOS, FOSB, FOXD3, FOXN4, FST, FUT7, GAD1, GAREM2, GLRA3, GLRB, GMPR,
GNG12, GPC1, GPR15, GPR161, GPR3, GRAMD1B, GREM2, GSTM1, GSTM4, GSTM5, GSTO2, H1-0, H2AC12, H2AC7, H3-3A, H3-5, H3C13, H3C14, H3C15, HCRT, HIGD1C, HMCN1, HMGA2, HOXA10, HOXA11,
HOXB8, HOXB9, HOXD1, HPD, HS3ST3A1, HS3ST5, HSD11B2, HTRA1, IDUA, IL10, IL13RA1, IL6R, INSM1, IQSEC2, JDP2, KCNE2, KCNG1, KCNH3, KCNJ4, KCNJ6, KCNK7, KEL, KIF19, KLF14, KLF15,
KLF4, KLHL23, KREMEN1, LDHD, LGALS9, LGALS9B, LGALS9C, LHB, LHX6, LHX8, LIPG, LMF1, LMO3, LRMDA, LRP1, LRP3, LRRC8E, LTF, LYPD1, MAEL, MAMLD1, MAPK8IP2, MCOLN3, MELTF, MESP2,
METRN, MEX3A, MFAP2, MOV10L1, MRAP, MSANTD3-TMEFF1, MSC, MT1X, MT2A, MTSS2, MUC1, MXRA7, MYH8, MYL9, MYO3A, MYOF, NAALADL2, NAGS, NAT14, NAV1, NCR1, NCS1, NEBL, NECAB1, NECAB2,
NECTIN2, NFIX, NHSL3, NLGN1, NME4, NOS3, NOTUM, NOXA1, NPPA, NPTXR, NR2F1, NR4A1, NR4A2, NT5C1B, NT5C1B-RDH14, NXPH4, OLFM2, OLFML2B, OPRL1, OR1F1, OR1F2P, OR56B4, OSR1, OSR2, PANX2,
PAX1, PCDH10, PCDHGC3, PCP2, PDE4B, PDE9A, PDZD4, PDZD9, PEDS1, PEDS1-UBE2V1, PFKFB4, PGF, PGK2, PHF21B, PHLDA2, PHOSPHO1, PITX3, PLCB4, PLCE1, PLPP3, PLXDC2, PMP22, PNPLA3, POF1B, POPDC3,
PPP1R14D, PPP1R1A, PRDX2, PRKAA2, PRRT1, PRRT4, PRXL2A, PSG1, PSG3, PSG4, PSG6, PSG7, PSG8, PSG9, PSPN, PTPN14, PURG, PYGO1, RAB11FIP5, RAP1GAP, RASL10B, RBPMS2, RCN3, REEP6, RENBP,
RGS1, RGS2, RGS9, RHOU, RIBC2, RIMBP3, RIMBP3B, RIMBP3C, RIN2, RNF150, RNF157, RNF180, RNF217, ROR1, RPRM, RRAGD, RTN4RL1, RUBCNL, SAMD11, SAMSN1, SBK1, SCARF2, SCRN1, SCUBE1, SDC2,
SDC3, SEMA3F, SEMA6B, SEMA6C, SEPTIN3, SEPTIN5, SERPINB9, SFXN3, SH3GL3, SHISAL1, SHROOM2, SIRPA, SLC17A7, SLC22A17, SLC25A2, SLC25A29, SLC25A51, SLC25A52, SLC45A3, SLC51B, SLC7A2, SLIT2, SLIT3, SMAD6, SNAI1,
SNCB, SNX7, SOCS3, SOHLH1, SORBS3, SOX9, SPHK1, SPTBN2, SRCIN1, ST6GALNAC3, STAC2, STAT5A, STUM, SYN2, SYNGR1, SYPL2, SYT14, SYT3, SYTL2, TAL1, TAS2R19, TAS2R20, TAS2R30, TAS2R31, TAS2R33,
TAS2R36, TAS2R43, TAS2R45, TAS2R46, TAS2R50, TBC1D16, TBX6, TCF24, TCF7L1, TCP10L, TIPE3, TJP3, TLE6, TMED7, TMED7-TICAM2, TMEFF1, TMEM132A, TMEM132E, TMEM150C, TMEM200A, TMEM217, TMEM217B, TMEM47, TMEM98, TOX,
TRIM72, TSPAN32, TTC22, TTC39A, TTYH3, UAP1L1, VPS37D, VSTM5, VWA5B2, WNT11, WNT16, ZBTB47, ZDHHC1, ZEB2, ZNF385A, ZNF385C
